Drugs and their targets in the Therapeutic Target Database (DSigDB)
Organism: Homo sapiens
Each line gives the genes, then the name.

inhibitor of CYP17A1 -> 1-(4-chlorobenzyl)-1H-imidazole
inhibitor of CYP17A1 -> CHEMBL498534
inhibitor of CYP17A1 -> CHEMBL496468
inhibitor of CYP17A1 -> AGN-PC-04UASB
inhibitor of CYP17A1 -> CHEMBL212741
inhibitor of CYP17A1 -> CHEMBL1083652
inhibitor of CYP17A1 -> CHEMBL497500
inhibitor of CYP17A1 -> Isoconazole
inhibitor of CYP17A1 -> CHEMBL427399
inhibitor of CYP17A1 -> CHEMBL1215731
inhibitor of CYP17A1 -> 4-(1h-imidazol-1-ylmethyl)phenol
inhibitor of CYP17A1 -> CHEMBL211276
inhibitor of CYP17A1 -> CHEMBL497851
inhibitor of CYP17A1 -> CHEMBL556833
inhibitor of CYP17A1 -> pregnenolone
inhibitor of CYP17A1 -> CHEMBL498523
inhibitor of CYP17A1 -> CHEMBL386256
inhibitor of CYP17A1 -> CHEMBL213596
inhibitor of CYP17A1 -> CHEMBL526293
inhibitor of CYP17A1 -> CHEMBL79955
inhibitor of CYP17A1 -> CHEMBL1172559
inhibitor of CYP17A1 -> CHEMBL1215596
inhibitor of CYP17A1, CYP11B1 -> 1-(4-bromobenzyl)-1H-imidazole
inhibitor of CYP17A1, CYP11B1 -> CHEMBL505550
inhibitor of CYP17A1, CYP11B1 -> SureCN4231646
inhibitor of CYP17A1, CYP11B1 -> CHEMBL1173327
inhibitor of CYP17A1, CYP11B1 -> SureCN4225537
inhibitor of CYP17A1, CYP11B1 -> (4-Pyridylmethylene)indane 6a
inhibitor of CYP17A1, CYP11B1 -> 3-(6-methoxy-3,4-dihydronaphthalen-2-yl)pyridine
inhibitor of CYP17A1, CYP11B1 -> CHEMBL179222
inhibitor of CYP17A1, CYP11B1 -> CHEMBL1214735
inhibitor of CYP17A1, CYP11B1 -> CHEMBL1214736
inhibitor of CYP17A1, CYP11B1 -> CHEMBL1172882
inhibitor of CYP17A1, CYP11B1 -> CHEMBL1214660
inhibitor of CYP17A1, CYP11B1 -> CHEMBL377770
inhibitor of CYP17A1, CYP11B1 -> CHEMBL1171987
inhibitor of CYP17A1, CYP11B1 -> CHEMBL1215730
inhibitor of CYP17A1, CYP11B1 -> 6-pyridin-3-ylnaphthalene-2-carbonitrile
inhibitor of CYP17A1, CYP11B1 -> CHEMBL1172779
inhibitor of CYP17A1, CYP11B1 -> 3-(6-methoxynaphthalen-2-yl)pyridine
